Transcription factor: TFDP3 (transcription factor Dp family member 3)
Species: Homo sapiens
Database: ChEA3 tissue library, skin
Content: genes co-expressed with the factor in samples of this tissue

Co-expressed genes (300):
OR5M12P OR4F17 RP11-580P21.1 RP3-466I7.1 BANF1P5 OR4F4 AC006946.12 KATNBL1P4 HSPA8P3 TRAJ11 RP11-400G3.3 CTD-2126E3.5 AC005041.11 SINHCAFP2 RP11-295H24.3 MT1P1 CTBP2P5 CTD-2509G16.1 AC010240.3 RP11-122L4.2 RP11-331H2.3 RP11-471J7.1 SSX8P LRTM3 KLRA1P
SUMO2P7 AC125238.3 POLR2KP1 DYNLT3P2 KLF17P1 ELAVL4 RP11-497J7.4 RP11-10F11.3 ZNF33BP1 CIR1P2 RP11-413E1.2 RP11-325K19.2 VN1R11P BX682235.1 RP11-474C8.5 FAM133A KATNBL1P1 MARK2P17 RP11-424I3.1 VN1R90P C10orf120 SLC17A1 FMO8P RP1-321E8.5 AC009541.1
UGT2B26P LUZP4 MTND5P31 MTND4P31 TRIM49D1 RPL7AP61 MTCYBP32 RP11-213G2.5 AC092641.2 RP11-1030E3.2 OR4G3P RP11-375N15.1 KCTD9P3 RP11-395A23.1 EIF5P2 SLC35G3 HNRNPH3P1 H2AC1 SGO1P2 RP3-521E19.3 SMIM21 NEK2P2 PPP4R3C RP11-219H23.1 VN1R8P
RP11-747I9.1 H2BC1 HMGB3P1 TRIM60P16 RP11-715F3.1 CT83 CSMD3 RP11-56P9.4 AFP SPIC RP5-1170D6.1 TWF1P1 NLRP9P1 RP11-59H7.1 DEFB105A MTND6P5 OR52E7P AL022344.2 RP11-350G8.4 RBMY1B TBC1D32 RP4-566D2.1 RARRES2P10 RP11-16F15.4 MAGEB4
MAGEB1 MAGEA8 MTATP6P20 RPL23AP56 RP11-68D16.2 RP11-167P23.2 GZMOP ADGRG4 CIR1P3 SSX2 KCNE4 OTOR C18orf63 VN1R34P RIMS2 RP1-60G11.1 NPM1P10 RP1-290I10.2 ADAM5 GRAMD4P3 XAGE3 VN1R25P VN1R110P IZUMO3 OR5BN1P
ZNF92P2 TGIF2LX FMR1NB SRRM1P2 OR5BB1P TP53TG3GP VCY VCY1B AC103563.2 SLX9P1 AGGF1P9 RP3-399J4.4 RFPL4B HTN3 CTB-95D12.1 RP11-279E1.1 NEDD4 RP11-963H1.1 CCDC144CP RP11-738O11.9 RP11-163O19.16 MRPS35P3 RP3-474G15.1 CD5L RP11-801G16.2
RP11-58H15.3 RP11-231I13.2 RP11-276H19.4 RPF2P2 LINC03043 CBLN4 OR10R1P PACRGL RP11-386M24.1 PI15 AP002962.1 PHOX2B TRIM60P17 AGGF1P10 PAGE2B AC007204.3 LTK RBMXL3 AC009313.2 INSM1 OR6C76 OR4A48P SLC10A5P1 PRSS38 RP5-837O21.2
HNRNPRP2 OR5W2 CABS1 HAUS6P2 ELL2P2 HTN1 RP13-140E4.1 GTF2IP2 OR4A16 STARD8 RP1-107N3.2 RP11-22C8.1 TMEM45A RP11-769N22.2 XXYAC-YM21GA2.1 NLRP4 EXOGP1 MTND6P17 RP11-674I16.2 GRAMD4P7 MTND2P19 UQCRBP3 MTND2P11 NOP56P2 SPP2
KRTAP13-6P TRIM64C TRIM53BP RP11-93O17.1 TMEM212 CTD-2396E7.7 VCX3A OR2A2 NATP WFDC11 ASTN2 MTND2P25 DDX4 TBC1D8B FMO10P AC113618.2 SPO11 RP11-639F1.2 RCC2P5 CARS1P1 RPS3AP42 MTND4P18 SCD5 RP11-87O11.1 ZYG11AP1
MTND5P9 RP11-287F9.1 ANKRD20A10P RP11-305A4.5 AC092646.1 ZMPSTE24 RP11-345I18.1 SULT1B1 NPM1P43 BCO2 CTD-2517O10.5 CTD-3187F8.12 SCGN ZPBP CCDC34P1 NPM1P52 OOSP1 OTC TOPAZ1 OR4A18P RP11-146E23.2 RP11-472F14.4 OR4G1P CTD-2356P16.6 RPS4XP5
DEFB108E MTND3P23 RP3-364H10.1 RP11-478B9.2 RP11-521F1.1 C2orf69P2 MTND2P15 RPL23AP55 AC073465.2 SLC7A13 OR12D3 RP11-261B23.2 ZSCAN30 TRIM22 RP11-405P11.1 AC013470.6 TRBV25OR9-2 THUMPD1 DCAF4L2 NEFMP1 RP11-749H20.3 RP11-471G13.5 OR8I2 MTCO3P39 ANKRD26P3
BMI1P1 REXO1L8P RP11-231E6.3 RP11-304C12.4 AF228730.13 RP11-355B11.1 ASB4 RPL12P22 WDR95P HMGB1P25 RP11-654F3.1 MTND4LP7 RP11-1217F2.22 RP11-72M10.2 RP11-25D10.1 RP11-49P4.7 AC062022.1 OR2A42 DUX4L35 GARIN3P1 CBX3P8 GM2AP1 OR4A14P NDUFA12P1 AC008565.1
